Organism: Mus musculus (genes given as human orthologs)
Source: Harmonizome dataset MPO Gene-Phenotype Associations
Set type: phenotype
Association: gene-phenotype associations from phenotyping studies of knockout mice
Measurement: association by various assays depending on phenotype

Genes (52):
GJA1, FGFR3, RYK, BRD4, SATB2, SH3PXD2B, ANKRD11, COL2A1, CREBBP, SALL4, CHST11, PHEX, NPR2, BMP4, PRKRA, PDGFRA, HSPG2, FREM1, PSIP1, PAX6, MSX1, MIR140, DNMT3B, CRKL, DLX6,
TIPARP, PRDM16, DKK1, FGF9, TFAP2A, DLX5, NELL1, RUNX2, ARID5B, COL11A2, RPL38, FGFR2, ALKBH1, TCOF1, FBLN1, SP3, RAI1, GUSB, TGIF1, ROR2, SIX1, CDO1, DDR2, BAZ1B, NKD1,
BMP5, SCHIP1

Set: abnormal nasal bone morphology
any structural anomaly of either of two rectangular bone plates forming the bridge of the nose (Mammalian Phenotype Ontology, MP_0000102)
Link: http://www.informatics.jax.org/searches/Phat.cgi?id=MP:0000102
